Organism: Homo sapiens
Source: Harmonizome dataset Pathway Commons Protein-Protein Interactions
Set type: interacting protein
Association: protein-protein associations from low-throughput or high-throughput protein-protein interaction data
Measurement: association by data aggregation

Genes (12):
DPYSL5 PAK3 DPYSL4 LIMK1 RRAS DPYSL2 CDK5 PAK1 GSK3B CRMP1 PAK2 DPYSL3

Gene list: PLXNA4
plexin A4.  (NCBI Entrez Gene Database, 91584)
Link: http://www.ncbi.nlm.nih.gov/gene/91584
